Set: MP_INCREASED_SYNAPTIC_DEPRESSION
Species: Mus musculus
Database: MSigDB 2026.2.Mm, Mammalian Phenotype Ontology
Description: increase in the duration of the reduction of effectiveness of synaptic connections between neurons and target after repetitive stimulation
Exact source: MP:0002916

Members (14):
- Pclo (piccolo (presynaptic cytomatrix protein))
- Uchl1 (ubiquitin carboxy-terminal hydrolase L1)
- Usp14 (ubiquitin specific peptidase 14)
- Syn1 (synapsin I)
- Syn2 (synapsin II)
- Syt1 (synaptotagmin I)
- Synj1 (synaptojanin 1)
- Rab3a (RAB3A, member RAS oncogene family)
- Kcnma1 (potassium large conductance calcium-activated channel, subfamily M, alpha member 1)
- Fgf22 (fibroblast growth factor 22)
- Elfn1 (leucine rich repeat and fibronectin type III, extracellular 1)
- Syn3 (synapsin III)
- Kcnc1 (potassium voltage gated channel, Shaw-related subfamily, member 1)
- Pip5k1c (phosphatidylinositol-4-phosphate 5-kinase, type 1 gamma)
